Organism: Homo sapiens
Source: HGNC gene groups

Members (5):
YTHDC1 YTHDC2 YTHDF1 YTHDF2 YTHDF3

Gene group: YTH domain containing N6-methyladenosine readers (YTH)
References: PMID:36694229, PMID:29791134, PMID:27351695, PMID:26318451.
Identifier: HGNC group 2230
